# Human papillomavirus infectious disease

Organism: Danio rerio
Source: Alliance of Genome Resources disease annotations
Evidence codes: IEA electronic annotation

A viral infectious disease that has material basis in human papillomaviruses, which establish productive infections only in the stratified epithelium of the skin or mucous membranes. These viruses cause warts and sometimes tumors. They are transmitted by sexual contact.

Associated genes (25):
- si:ch211-241b2.5 (si:ch211-241b2.5): marker via orthology, IEA based on CD274 (Hsa)
- tlr9 (toll-like receptor 9): marker via orthology, IEA based on TLR9 (Hsa)
- ube3a (ubiquitin protein ligase E3A): implicated via orthology, IEA based on UBE3A (Hsa)
- dre-mir-21-2 (microRNA 21-2): marker via orthology, IEA based on MIR21 (Hsa)
- mthfr (methylenetetrahydrofolate reductase (NAD(P)H)): implicated via orthology, IEA based on MTHFR (Hsa)
- egfra (epidermal growth factor receptor a (erythroblastic leukemia viral (v-erb-b) oncogene homolog, avian)): marker via orthology, IEA based on EGFR (Hsa)
- fgfr3 (fibroblast growth factor receptor 3): implicated via orthology, IEA based on FGFR3 (Hsa)
- mhc2dgb (major histocompatibility complex class II DGB gene): implicated via orthology, IEA based on HLA-DPB1 (Hsa), HLA-DRB1 (Hsa)
- mxb (myxovirus (influenza) resistance B): marker via orthology, IEA based on MX1 (Hsa)
- ccng1 (cyclin G1): marker via orthology, IEA based on CCNG1 (Hsa)
- gstm.2 (glutathione S-transferase mu tandem duplicate 2): implicated via orthology, IEA based on GSTM1 (Hsa)
- mhc2d8.45b1 (major histocompatibility complex class II d8.45b1): implicated via orthology, IEA based on HLA-DPB1 (Hsa), HLA-DRB1 (Hsa)
- foxp3b (forkhead box P3b): implicated via orthology, IEA based on FOXP3 (Hsa)
- cdkn2 (cyclin dependent kinase inhibitor 2): marker via orthology, IEA based on CDKN2A (Hsa)
- tlr3 (toll-like receptor 3): marker via orthology, IEA based on TLR3 (Hsa)
- adar (adenosine deaminase RNA specific): implicated via orthology, IEA based on ADAR (Hsa)
- mhc2dcb (major histocompatibility complex class II DCB gene): implicated via orthology, IEA based on HLA-DPB1 (Hsa), HLA-DRB1 (Hsa)
- mhc2dab (major histocompatibility complex class II DAB gene): implicated via orthology, IEA based on HLA-DPB1 (Hsa), HLA-DRB1 (Hsa)
- egfrb (epidermal growth factor receptor b (erythroblastic leukemia viral (v-erb-b) oncogene homolog, avian)): marker via orthology, IEA based on EGFR (Hsa)
- il1rl1 (interleukin 1 receptor-like 1): marker via orthology, IEA based on IL1RL1 (Hsa)
- dre-mir-21-1 (microRNA 21-1): marker via orthology, IEA based on MIR21 (Hsa)
- foxp3a (forkhead box P3a): implicated via orthology, IEA based on FOXP3 (Hsa)
- mxa (myxovirus (influenza) resistance A): marker via orthology, IEA based on MX1 (Hsa)
- mhc2dbb (major histocompatibility complex class II DBB gene): implicated via orthology, IEA based on HLA-DPB1 (Hsa), HLA-DRB1 (Hsa)
- gstm.1 (glutathione S-transferase mu, tandem duplicate 1): implicated via orthology, IEA based on GSTM1 (Hsa)

Further genes annotated to more specific terms (70):
- cib1 (calcium and integrin binding 1 (calmyrin))
- nlrc11 (NLR family, CARD domain containing 11)
- si:dkey-71l4.4 (si:dkey-71l4.4)
- si:dkeyp-77c4.1 (si:dkeyp-77c4.1)
- si:ch211-76m11.3 (si:ch211-76m11.3)
- tlr2 (toll-like receptor 2)
- ifnphi3 (interferon phi 3)
- tlr8b (toll-like receptor 8b)
- tnfa (tumor necrosis factor a (TNF superfamily, member 2))
- ccl20l (C-C motif chemokine ligand 20-like)
- tnfb (tumor necrosis factor b (TNF superfamily, member 2))
- ptpn6 (protein tyrosine phosphatase non-receptor type 6)
- ccl20a.4 (C-C motif chemokine ligand 20a, duplicate 4)
- cxcr4a (C-X-C motif chemokine receptor 4a)
- si:ch211-187g4.1 (si:ch211-187g4.1)
- si:dkey-7i4.1 (si:dkey-7i4.1)
- si:ch211-181d7.1 (si:ch211-181d7.1)
- il12bb (interleukin 12B, b)
- tnfrsf18 (tumor necrosis factor receptor superfamily, member 18)
- si:dkey-121n8.5 (si:dkey-121n8.5)
- si:dkeyp-100h4.1 (si:dkeyp-100h4.1)
- si:ch211-149a19.3 (si:ch211-149a19.3)
- si:dkeyp-15a6.2 (si:dkeyp-15a6.2)
- si:dkey-121n8.7 (si:dkey-121n8.7)
- ifnphi2 (interferon phi 2)
- tmc6b (transmembrane channel-like 6b)
- si:dkey-26m3.3 (si:dkey-26m3.3)
- tlr7 (toll-like receptor 7)
- ccl20b (C-C motif chemokine ligand 20b)
- nlrp3 (NLR family pyrin domain containing 3)
- il6 (interleukin 6 (interferon, beta 2))
- si:ch73-24k9.2 (si:ch73-24k9.2)
- tlr4ba (toll-like receptor 4b, duplicate a)
- ptpn11a (protein tyrosine phosphatase non-receptor type 11a)
- rhoh (ras homolog family member H)
- ptpn11b (protein tyrosine phosphatase non-receptor type 11b)
- ccl20a.3 (C-C motif chemokine ligand 20a, duplicate 3)
- tap1 (transporter 1, ATP-binding cassette, sub-family B (MDR/TAP))
- nlrp12l (NLR family pyrin domain containing 12-like)
- si:dkey-230i18.2 (si:dkey-230i18.2)
- tlr8a (toll-like receptor 8a)
- si:dkey-165e24.1 (si:dkey-165e24.1)
- si:ch211-133h13.1 (si:ch211-133h13.1)
- nlrc8 (NLR family CARD domain containing 8)
- cxcr4b (C-X-C motif chemokine receptor 4b)
- nlrc7 (NLR family CARD domain containing 7)
- cd28 (CD28 molecule)
- si:dkey-82i20.1 (si:dkey-82i20.1)
- si:dkey-11n14.1 (si:dkey-11n14.1)
- serpinf1 (serpin peptidase inhibitor, clade F (alpha-2 antiplasmin, pigment epithelium derived factor), member 1)
- si:ch211-196h16.5 (si:ch211-196h16.5)
- myd88 (MYD88 innate immune signal transduction adaptor)
- il12ba (interleukin 12Ba)
- tgfb1a (transforming growth factor, beta 1a)
- si:ch211-226o13.1 (si:ch211-226o13.1)
- il10 (interleukin 10)
- si:dkey-23k10.2 (si:dkey-23k10.2)
- tmc8 (transmembrane channel-like 8)
- rnh1 (ribonuclease/angiogenin inhibitor 1)
- nlrb5 (NOD-like receptor family B, member 5)
- si:ch211-181d7.2 (si:ch211-181d7.2)
- nlrp3l2 (NLR family pyrin domain containing 3-like 2)
- si:ch211-207e19.2 (si:ch211-207e19.2)
- il4 (interleukin 4)
- nlrc9 (NLR family CARD domain containing 9)
- nlrp1 (NLR family pyrin domain containing 1)
- il21 (interleukin 21)
- si:ch73-286h23.3 (si:ch73-286h23.3)
- si:dkey-71l4.3 (si:dkey-71l4.3)
- tgfb1b (transforming growth factor, beta 1b)

Identifier: DOID:11166
Synonyms: HPV; Papillomavirus Infection; papillomavirus infections; papillomavirus infectious disease
Parent terms: is a DNA Virus Infections; is a Uterine Cervical Neoplasms; is a Tumor Virus Infections
Child terms with annotated genes: recurrent respiratory papillomatosis (44); common wart (5); skin papilloma (38)
